situs ambiguus
Mus musculus (genes given as human orthologs), Harmonizome dataset MPO Gene-Phenotype Associations

A physical disorder characterized by the abnormal distribution of the major visceral organs within the chest and abdomen. (Human Disease Ontology, DOID_0050545)

Link: http://www.informatics.jax.org/searches/Phat.cgi?id=MP:0002767
Set type: phenotype
Association: gene-phenotype associations from phenotyping studies of knockout mice
Measurement: association by various assays depending on phenotype

Genes (7):
BICC1, DNAAF4, INVS, NODAL, PKD2, TGIF1, ZIC3
